Organism: Homo sapiens
Source: Enrichr library Elsevier Pathway Collection
Set type: genes taking part in a curated pathway
Resource: http://www.transgene.ru/disease-pathways/

Genes (27):
- DVL1 (dishevelled segment polarity protein 1)
- IL6R (interleukin 6 receptor)
- NFKBIA (NFKB inhibitor alpha)
- JAK1 (Janus kinase 1)
- FZD5 (frizzled class receptor 5)
- TRADD (TNFRSF1A associated via death domain)
- FRAT1 (FRAT regulator of Wnt signaling pathway 1)
- DVL1P1 (dishevelled segment polarity protein 1 pseudogene 1)
- CEBPA (CCAAT enhancer binding protein alpha)
- TNFRSF1A (TNF receptor superfamily member 1A)
- AXIN2 (axin 2)
- CTNNB1 (catenin beta 1)
- WNT3A (Wnt family member 3A)
- STAT5B (signal transducer and activator of transcription 5B)
- WNT10B (Wnt family member 10B)
- TNF (tumor necrosis factor)
- MAP3K14 (mitogen-activated protein kinase kinase kinase 14)
- GSK3B (glycogen synthase kinase 3 beta)
- PPARG (peroxisome proliferator activated receptor gamma)
- IL11 (interleukin 11)
- IL6 (interleukin 6)
- IL11RA (interleukin 11 receptor subunit alpha)
- LRP6 (LDL receptor related protein 6)
- AXIN1 (axin 1)
- TRAF2 (TNF receptor associated factor 2)
- IL6ST (interleukin 6 cytokine family signal transducer)
- JAK2 (Janus kinase 2)

Gene set: Cancer Cells Inhibit Adipocyte Differentiation
